Relations of Homo sapiens GGACT in curated interaction databases, through Pathway Commons

GGACT interacts with ARPC5 (BioGRID) [PMID 33961781]; CDX1 (BioGRID) [PMID 33961781]; COL20A1 (IntAct/BioGRID) [PMID 28514442, 33961781]; COPS7B (BioGRID) [PMID 33961781]; CUTA (BioGRID) [PMID 33961781]; LDB2 (IntAct/BioGRID) [PMID 32296183]; ORMDL1 (BioGRID) [PMID 33961781]; PLAAT5 (IntAct/BioGRID) [PMID 25416956, 32296183]; RPL23A (BioGRID) [PMID 33961781]; ZBED1 (IntAct/BioGRID) [PMID 32296183].